TTT Hsp90 cochaperone complex
Gallus gallus, Gene Ontology annotations

A Hsp90 cochaperone complex acting as an adapter between Hps90 and its substrates, members of the PIKK kinase family.

Identifier: GO:0110078
Synonyms: Tel2-Tti1-Tti2; TELO2-TTI1-TTI2; Triple T complex; TTT complex
Parent terms: is a protein-containing complex
Aspect: cellular component
Evidence codes: IBA biological aspect of ancestor; IEA electronic annotation

Genes annotated directly (3):
- TTI1 (TELO2 interacting protein 1): part of, IEA
- TELO2 (telomere maintenance 2): part of, IEA
- TTI2 (TELO2 interacting protein 2): part of, IEA; IBA
